# GMC 61-39

Organism: Homo sapiens
Source: Probes & Drugs

Targets (10):
- ADRA1A (adrenoceptor alpha 1A): biochemical pActivity 8.15
- ADRA1B (adrenoceptor alpha 1B): biochemical pActivity 8.15
- ADRA1D (adrenoceptor alpha 1D): biochemical pActivity 8.15
- CHRM1 (cholinergic receptor muscarinic 1): cellular pActivity 7.27
- DRD1 (dopamine receptor D1): biochemical pActivity 6.7
- DRD2 (dopamine receptor D2): biochemical pActivity 7.52
- DRD3 (dopamine receptor D3): biochemical pActivity 7.28
- DRD4 (dopamine receptor D4): biochemical pActivity 6.31
- HTR2A (5-hydroxytryptamine receptor 2A): biochemical pActivity 7.64
- HTR2C (5-hydroxytryptamine receptor 2C): biochemical pActivity 7.89
